Kinase: CAMK2B (calcium/calmodulin dependent protein kinase II beta)
Species: Homo sapiens
Database: KEA3, PhosphoSitePlus 2021 library
Content: substrates from PhosphoSitePlus

Substrates (6):
CAMK2G, DLGAP1, OCLN, PRKAA1, RETREG1, STMN1
